# Diffuse panbronchiolitis

Organism: Homo sapiens
Source: Enrichr library Rare Diseases AutoRIF ARCHS4 Predictions
Set type: genes associated with a disease
Resource: https://amp.pharm.mssm.edu/geneshot/

Genes (200):
ACOD1, ACP5, ACSL1, ADA2, ADORA2A, AMPD3, ANPEP, ANXA11, APOL6, ARAP1, ARHGAP31, ARHGEF10L, ARID5A, BCL3, C1QA, C1QC, C2, C3AR1, CASP5, CCL15-CCL14, CCL3L3, CCR1, CCR5, CCRL2, CD14,
CD163, CD274, CD4, CD40, CD68, CEBPB, CFB, CH507-9B2.1, CHMP4B, COXFA4L3, CREG1, CSF1R, CTSA, CTSB, CTSD, CTSH, CTSZ, CXCL16, CXCL3, CYBA, CYTH1, DHX58, DRAM1, DTX3L, DUSP5,
EFHD2, EHD1, ELF4, EMILIN2, FCER1G, FCGRT, FLVCR2, FOLR2, FOSL2, FTL, FURIN, GAA, GADD45B, GAK, GBP1, GBP2, GPR132, GPR84, GRAMD1A, GRN, HCK, HELZ2, HLA-A, HLA-DRB1, ICAM1,
IER3, IFI30, IFIH1, IFNGR2, IL10RA, IL15RA, IL1RN, IL27, IL4R, IRAK2, IRF1, IRF5, IRF7, IRF9, ITGAX, KCNQ1, KMO, LACTB, LAMP1, LAP3, LAPTM5, LCP2, LGALS9, LGMN, LILRB1,
LILRB2, LILRB4, LILRB5, LITAF, MAN2B1, MAP2K3, MAPK13, MAPKAPK2, METRNL, MGAT1, MMP19, MOB3C, MSC, MVP, MYO9B, NEURL3, NFKB1, NFKB2, NFKBIE, NINJ1, NIPAL4, NPC2, NPL, NUCB1, OASL,
OGFR, OSCAR, PARP10, PARP12, PFKFB3, PIK3AP1, PIK3R5, PILRA, PIM3, PLAUR, PLEKHO1, PLEKHO2, PML, PRKCD, PSAP, PTPN1, RAB7B, RAPGEF1, RASSF4, RELB, RHOG, RIPK1, RNASE1, RNF19B, SBNO2,
SECTM1, SELENOP, SIGLEC1, SIGLEC9, SIRPA, SLAMF1, SLAMF7, SLC15A3, SLC2A6, SLC43A2, SLCO2B1, SOCS1, SOCS3, SOD2, SPHK1, SPI1, SPSB1, SQOR, SRC, STAB1, STAT6, STX11, STXBP2, SUSD6, TAP1,
TCIRG1, TEP1, TICAM1, TLR2, TMBIM1, TMEM127, TNF, TNFAIP2, TNFAIP8, TNFRSF14, TNFRSF1B, TNFSF10, TNIP1, TOM1, TPP1, TRAF1, TRIM25, TRIP10, TYMP, TYROBP, UNC93B1, VSIG4, XXBAC-BPG116M5.17, ZC3H12A, ZNFX1
